# TG100-115

Organism: Homo sapiens
Source: Probes & Drugs

Targets (77):
- AAK1 (AP2 associated kinase 1): biochemical pActivity 5.77
- ABL1 (ABL proto-oncogene 1, non-receptor tyrosine kinase): biochemical pActivity 5.28
- ACADVL (acyl-CoA dehydrogenase very long chain): biochemical pActivity 5.77
- BMP2K (BMP2 inducible kinase): biochemical pActivity 5.52
- BRAF (B-Raf proto-oncogene, serine/threonine kinase): biochemical pActivity 5.69
- BRSK1 (BR serine/threonine kinase 1): biochemical pActivity 6.14
- BRSK2 (BR serine/threonine kinase 2): biochemical pActivity 5.92
- CLK1 (CDC like kinase 1): biochemical pActivity 6.85
- CLK2 (CDC like kinase 2): biochemical pActivity 7.37
- CLK3 (CDC like kinase 3): biochemical pActivity 5.15
- CLK4 (CDC like kinase 4): biochemical pActivity 6.89
- COQ8A (coenzyme Q8A): biochemical pActivity 7.03
- COQ8B (coenzyme Q8B): biochemical pActivity 5.85
- CSNK1A1 (casein kinase 1 alpha 1): biochemical pActivity 6.08
- CSNK1A1L (casein kinase 1 alpha 1 like): biochemical pActivity 5.72
- CSNK1D (casein kinase 1 delta): biochemical pActivity 5.89
- CSNK1E (casein kinase 1 epsilon): biochemical pActivity 5.92
- CSNK1G1 (casein kinase 1 gamma 1): biochemical pActivity 5.24
- CSNK1G2 (casein kinase 1 gamma 2): biochemical pActivity 5.62
- CSNK1G3 (casein kinase 1 gamma 3): biochemical pActivity 5.06
- CSNK2A1 (casein kinase 2 alpha 1): biochemical pActivity 5.55
- CSNK2A2 (casein kinase 2 alpha 2): biochemical pActivity 5.82
- DCK (deoxycytidine kinase): biochemical pActivity 7.92
- DYRK1A (dual specificity tyrosine phosphorylation regulated kinase 1A): biochemical pActivity 6.17
- DYRK1B (dual specificity tyrosine phosphorylation regulated kinase 1B): biochemical pActivity 6.14
- DYRK2 (dual specificity tyrosine phosphorylation regulated kinase 2): biochemical pActivity 5.25
- EGFR (epidermal growth factor receptor): biochemical pActivity 5.66
- ERBB2 (erb-b2 receptor tyrosine kinase 2): biochemical pActivity 6.36
- ERBB4 (erb-b2 receptor tyrosine kinase 4): biochemical pActivity 5.68
- FLT3 (fms related receptor tyrosine kinase 3): biochemical pActivity 7.36
- GAK (cyclin G associated kinase): biochemical pActivity 5.85
- GRK4 (G protein-coupled receptor kinase 4): biochemical pActivity 5.21
- JAK1 (Janus kinase 1): biochemical pActivity 6.16
- LATS1 (large tumor suppressor kinase 1): biochemical pActivity 5.35
- LATS2 (large tumor suppressor kinase 2): biochemical pActivity 5.75
- LCK (LCK proto-oncogene, Src family tyrosine kinase): biochemical pActivity 5.46
- MAP2K3 (mitogen-activated protein kinase kinase 3): biochemical pActivity 5.18
- MAP2K4 (mitogen-activated protein kinase kinase 4): biochemical pActivity 5.4
- MAP3K1 (mitogen-activated protein kinase kinase kinase 1): biochemical pActivity 5.61
- MAP3K19 (mitogen-activated protein kinase kinase kinase 19): biochemical pActivity 5.4
- MAP3K7 (mitogen-activated protein kinase kinase kinase 7): biochemical pActivity 5.64
- MKNK1 (MAPK interacting serine/threonine kinase 1): biochemical pActivity 6.06
- MKNK2 (MAPK interacting serine/threonine kinase 2): biochemical pActivity 6.14
- MTOR (mechanistic target of rapamycin kinase): biochemical pActivity 6.21
- NEK1 (NIMA related kinase 1): biochemical pActivity 5.42
- OXSR1 (oxidative stress responsive kinase 1): biochemical pActivity 5.6
- PDXK (pyridoxal kinase): biochemical pActivity 5.28
- PI4KB (phosphatidylinositol 4-kinase beta): biochemical pActivity 6.37
- PIK3C2B (phosphatidylinositol-4-phosphate 3-kinase catalytic subunit type 2 beta): biochemical pActivity 8.14
- PIK3C2G (phosphatidylinositol-4-phosphate 3-kinase catalytic subunit type 2 gamma): biochemical pActivity 8.49
- PIK3CA (phosphatidylinositol-4,5-bisphosphate 3-kinase catalytic subunit alpha): inhibitor; biochemical pActivity 5.89
- PIK3CB (phosphatidylinositol-4,5-bisphosphate 3-kinase catalytic subunit beta): inhibitor; biochemical pActivity 5.92
- PIK3CD (phosphatidylinositol-4,5-bisphosphate 3-kinase catalytic subunit delta): inhibitor; biochemical pActivity 6.63
- PIK3CG (phosphatidylinositol-4,5-bisphosphate 3-kinase catalytic subunit gamma): inhibitor; biochemical pActivity 7.08; drug target
- PIP4K2A (phosphatidylinositol-5-phosphate 4-kinase type 2 alpha): biochemical pActivity 5.15
- PIP4K2B (phosphatidylinositol-5-phosphate 4-kinase type 2 beta): biochemical pActivity 5.11
- PIP4K2C (phosphatidylinositol-5-phosphate 4-kinase type 2 gamma): biochemical pActivity 6.28
- PIP5K1A (phosphatidylinositol-4-phosphate 5-kinase type 1 alpha): biochemical pActivity 5.75
- PIP5K1C (phosphatidylinositol-4-phosphate 5-kinase type 1 gamma): biochemical pActivity 6.51
- PRKD3 (protein kinase D3): biochemical pActivity 6.05
- PTK6 (protein tyrosine kinase 6): biochemical pActivity 5.3
- RIOK1 (RIO kinase 1): biochemical pActivity 5.24
- RIOK2 (RIO kinase 2): biochemical pActivity 5.82
- RIPK2 (receptor interacting serine/threonine kinase 2): biochemical pActivity 6.0
- RIPK3 (receptor interacting serine/threonine kinase 3): biochemical pActivity 5.44
- RIPK4 (receptor interacting serine/threonine kinase 4): biochemical pActivity 7.01
- RPS6KA1 (ribosomal protein S6 kinase A1): biochemical pActivity 6.66
- RPS6KA6 (ribosomal protein S6 kinase A6): biochemical pActivity 6.01
- SRPK1 (SRSF protein kinase 1): biochemical pActivity 5.28
- SRPK3 (SRSF protein kinase 3): biochemical pActivity 5.03
- STK16 (serine/threonine kinase 16): biochemical pActivity 6.27
- TAOK1 (TAO kinase 1): biochemical pActivity 6.32
- TAOK3 (TAO kinase 3): biochemical pActivity 5.62
- TNNI3K (TNNI3 interacting kinase): biochemical pActivity 5.85
- TRPM6 (transient receptor potential cation channel subfamily M member 6): biochemical pActivity 8.1
- TTK (TTK protein kinase): biochemical pActivity 5.11
- TYK2 (tyrosine kinase 2): biochemical pActivity 6.11
